Organism: Mus musculus
Source: TFLink, small- and large-scale evidence (part 2 of 2)

Targets, continued:
Mri1, Mrm1, Mrm2, Mroh1, Mroh5, Mroh7, Mroh8, Mrpl10, Mrpl11, Mrpl12, Mrpl13, Mrpl15, Mrpl16, Mrpl17, Mrpl18, Mrpl2, Mrpl20, Mrpl21, Mrpl22, Mrpl24, Mrpl28, Mrpl30, Mrpl32, Mrpl33, Mrpl34,
Mrpl35, Mrpl37, Mrpl39, Mrpl4, Mrpl44, Mrpl45, Mrpl48, Mrpl50, Mrpl51, Mrpl52, Mrpl55, Mrpl9, Mrps10, Mrps12, Mrps14, Mrps16, Mrps18a, Mrps18b, Mrps21, Mrps22, Mrps23, Mrps27, Mrps28, Mrps30, Mrps33,
Mrrf, Mrtfa, Ms4a4a, Ms4a4b, Ms4a4c, Msantd2, Msantd3, Msc, Msh2, Msh3, Msh6, Msi1, Msi2, Msl1, Msl2, Msmo1, Msto1, Mta2, Mta3, Mtap, Mtarc2, Mtbp, Mtch1, Mtco1, Mtco2,
Mterf1a, Mterf1b, Mterf3, Mtf1, Mtf2, Mtfr1l, Mtfr2, Mtg1, Mtg2, Mthfd1, Mthfd1l, Mthfd2l, Mthfr, Mthfsd, Mtmr12, Mtmr14, Mtmr6, Mtmr7, Mtnap1, Mtnd1, Mtnd2, Mtnd5, Mtnd6, Mtor, Mtpn,
Mtr, Mtres1, Mtrex, Mtrf1l, Mtrr, Mtss1, Mttp, Mtus1, Mtx1, Muc1, Muc20, Mul1, Mutyh, Mvb12a, Mvk, Mxd4, Mxi1, Mxra7, Myb, Mybbp1a, Mybphl, Myc, Mycbp, Mycbp2, Mycl,
Mycn, Myd88, Mydgf, Myef2, Myg1, Myh9, Myl12a, Myl12b, Myl6b, Mylk, Mylpf, Mynn, Myo19, Myo1c, Myo1e, Myo1h, Myo6, Myo9a, Mysm1, Mzf1, Mzt1, Mzt2, N4bp2, N4bp2l1, N4bp3,
Naa16, Naa20, Naa30, Naa38, Naa40, Naa50, Naa60, Nab1, Nab2, Nabp2, Naca, Nacc1, Nacc2, Nadk, Nadk2, Naf1, Nagpa, Naif1, Nampt, Nanos1, Nanp, Nans, Napa, Napepld, Napg,
Narf, Nasp, Nat10, Nat8f1, Nat9, Natd1, Nav3, Naxd, Nbas, Nbea, Nbeal1, Nbn, Nbr1, Ncald, Ncam1, Ncam2, Ncan, Ncapd2, Ncapg, Ncaph, Ncaph2, Ncbp1, Ncbp3, Nceh1, Nckap1,
Nckap5, Nckap5l, Ncoa1, Ncoa4, Ncs1, Ncstn, Nde1, Ndel1, Ndor1, Ndrg3, Ndrg4, Ndst3, Ndufa10, Ndufa11, Ndufa12, Ndufa2, Ndufa3, Ndufa6, Ndufa9, Ndufab1, Ndufaf5, Ndufaf8, Ndufb10, Ndufb11, Ndufb3,
Ndufb4, Ndufb5, Ndufb6, Ndufb7, Ndufb9, Ndufc1, Ndufs1, Ndufs2, Ndufs4, Ndufs6, Ndufs7, Ndufs8, Ndufv1, Ndufv2, Ndufv3, Neb, Necab2, Necap1, Necap2, Nectin3, Nedd4, Nedd8, Nedd9, Nefl, Negr1,
Neil1, Nek1, Nek11, Nek2, Nek4, Nek7, Nek8, Nek9, Nelfa, Nelfb, Nelfe, Nell1, Nemf, Nemp1, Nemp2, Nes, Net1, Neto1, Neurl1b, Neurl2, Neurl4, Neurod2, Nexn, Nf2, Nfasc,
Nfatc2, Nfatc2ip, Nfatc3, Nfe2l1, Nfia, Nfib, Nfic, Nfix, Nfkb2, Nfkbia, Nfkbib, Nfkbid, Nfkbil1, Nfrkb, Nfs1, Nfx1, Nfxl1, Nfya, Nfyb, Nfyc, Ngdn, Nherf1, Nhlrc1, Nhlrc3, Nhp2,
Nicn1, Nif3l1, Nifk, Ninj1, Ninl, Nip7, Nipal3, Nipbl, Nipsnap2, Nipsnap3b, Nkap, Nkapd1, Nkd1, Nkd2, Nkiras2, Nle1, Nlgn1, Nln, Nlrx1, Nmbr, Nmd3, Nme1, Nme5, Nme6, Nme7,
Nmi, Nmnat1, Nmnat2, Nmrk1, Nmt1, Nnt, Noa1, Noazfp, Nob1, Noc2l, Noc3l, Noc4l, Nod1, Nol10, Nol11, Nol12, Nol4l, Nol6, Nol7, Nol8, Nolc1, Nomo1, Nono, Nop10, Nop14,
Nop16, Nop2, Nop53, Nop58, Nop9, Nopchap1, Nosip, Notch1, Nova1, Nox4, Npat, Npcd, Npepps, Nphp1, Nphp3, Npl, Nploc4, Npm3, Npnt, Nppc, Npr1, Npr2, Npr3, Nprl2, Nprl3,
Nptx2, Nr1d1, Nr1h2, Nr2c1, Nr2c2, Nr2c2ap, Nr2f1, Nr2f2, Nr2f6, Nr3c2, Nr4a1, Nr4a2, Nr4a3, Nr6a1, Nrarp, Nras, Nrbf2, Nrbp1, Nrdc, Nrde2, Nrep, Nrg1, Nrg4, Nrip3, Nrp2,
Nrxn3, Nsa2, Nsd1, Nsd3, Nsdhl, Nsf, Nsl1, Nsmaf, Nsmce1, Nsmce2, Nsmce4a, Nsrp1, Nsun3, Nsun4, Nsun5, Nsun6, Nsun7, Nt5c, Nt5c2, Nt5c3, Nt5dc2, Nt5dc3, Nt5m, Ntan1, Ntaq1,
Ntmt1, Ntn1, Ntng1, Ntrk2, Ntrk3, Nuak2, Nubp2, Nubpl, Nucb1, Nucks1, Nucleolin, Nudc, Nudcd1, Nudcd2, Nudt1, Nudt12, Nudt13, Nudt18, Nudt19, Nudt2, Nudt21, Nudt5, Nudt6, Nudt9, Nuf2,
Nufip2, Numb, Nup133, Nup153, Nup155, Nup205, Nup214, Nup43, Nup50, Nup58, Nup85, Nup93, Nupr2, Nus1, Nusap1, Nvl, Nxn, Nxph3, Nyap2, Nynrin, Oacyl, Oaf, Oard1, Oat, Oaz1,
Oaz2, Obsl1, Ocel1, Ocm, Odad1, Odad3, Odc1, Odf2l, Odr4, Oga, Ogdh, Ogfod2, Ogfod3, Oip5, Ola1, Olfm2, Olfml2a, Onecut2, Opa1, Opa3, Opcml, Orai1, Orai2, Orc1, Orc2,
Orc4, Orc5, Ormdl1, Ormdl2, Ormdl3, Osbp2, Osbpl5, Osbpl8, Osbpl9, Oscp1, Oser1, Osgepl1, Ost4, Ostc, Ostf1, Otop1, Otop2, Otub2, Otud5, Otud6b, Otud7a, Otulin, Otulinl, Oxnad1, Oxr1,
Oxsm, Oxsr1, Oxtr, P2rx3, P2rx5, P2ry1, P3h1, P3h2, P4ha1, P4ha2, P4hb, Pabir2, Pabpc1, Pabpc4, Pabpc4l, Pabpn1, Pacrg, Pacrgl, Pacsin1, Pacsin2, Pacsin3, Paf1, Pafah1b1, Pafah1b2, Pafah1b3,
Pafah2, Pag1, Paics, Paip2b, Pak1ip1, Pak3, Pak4, Palb2, Pals1, Pals2, Pan2, Pan3, Pank2, Pank3, Panx1, Papln, Papolg, Papss1, Paqr9, Pard3b, Pard6a, Pard6b, Pard6g, Park7, Parl,
Parp12, Parp16, Parp3, Parp8, Pars2, Pask, Pate2, Patj, Patl1, Patz1, Pawr, Pax1, Pax6, Paxbp1, Paxip1, Paxx, Pbdc1, Pbld1, Pbld2, Pbrm1, Pbx2, Pbx3, Pbx4, Pcbp1, Pcbp2,
Pcbp3, Pcbp4, Pcca, Pcdh1, Pcdh15, Pcdh17, Pcdh18, Pcdh19, Pcdh7, Pcgf1, Pcgf3, Pcgf6, Pcid2, Pclo, Pcm1, Pcmtd2, Pcna, Pcnp, Pcnx3, Pcnx4, Pcsk4, Pcsk6, Pcsk7, Pcx, Pcyox1,
Pcyox1l, Pcyt1a, Pcyt2, Pdap1, Pdcd10, Pdcd11, Pdcd2, Pdcd2l, Pdcd5, Pdcd6, Pdcd6ip, Pdcd7, Pdcl, Pdcl3, Pde10a, Pde4a, Pde4b, Pde4d, Pde5a, Pde6d, Pde7a, Pde8a, Pde9a, Pdgfa, Pdgfc,
Pdgfd, Pdhb, Pdia3, Pdia4, Pdia5, Pdia6, Pdk1, Pdk2, Pdlim1, Pdlim7, Pdp1, Pdpk1, Pdpr, Pdrg1, Pds5a, Pdss1, Pdxdc1, Pdzd2, Pdzd7, Pdzd8, Pdzrn3, Peak1, Pebp1, Peds1, Pef1,
Peg12, Peli1, Peli3, Pelo, Pelp1, Pemt, Penk, Per1, Per2, Per3, Pes1, Pet100, Pet117, Pex12, Pex13, Pex14, Pex16, Pex3, Pfdn1, Pfdn2, Pfdn4, Pfdn5, Pfdn6, Pfkfb2, Pfkfb3,
Pfkfb4, Pfkl, Pfn1, Pfn2, Pfn4, Pgam1, Pgap2, Pgap3, Pgd, Pgk1, Pgm2, Pgm5, Pgp, Pgrmc2, Pgs1, Phactr2, Phactr4, Phax, Phb1, Phc2, Phc3, Pheta1, Phf10, Phf12, Phf13,
Phf14, Phf19, Phf20, Phf21a, Phf21b, Phf23, Phf3, Phf5a, Phf7, Phip, Phka1, Phkg2, Phlda2, Phlpp1, Phospho2, Phtf2, Phyhipl, Pi4k2a, Pi4ka, Pi4kb, Pianp, Pias1, Pias3, Pick1, Pierce2,
Piezo1, Pigb, Pigk, Pigl, Pigm, Pigo, Pigq, Pigs, Pigu, Pigv, Pigw, Pigx, Pih1d1, Pih1d2, Pik3c2a, Pik3c3, Pik3ca, Pik3cb, Pik3cd, Pik3ip1, Pik3r2, Pik3r3, Pikfyve, Pim2, Pimreg,
Pin1, Pink1, Pinlyp, Pip4k2a, Pip4k2b, Pip4k2c, Pip4p1, Pip5k1a, Pip5k1c, Pisd, Pithd1, Pitpna, Pitpnb, Pitpnc1, Pitpnm1, Piwil4, Pja2, Pjvk, Pkd2, Pkig, Pkm, Pkn1, Pkn2, Pkn3, Pknox2,
Pkp4, Pla2g12a, Pla2g15, Pla2g3, Pla2g6, Plaa, Plag1, Plagl2, Plbd2, Plcb1, Plcb4, Plcg1, Plch1, Plcl1, Plcl2, Plcxd2, Pld2, Pld3, Plekha1, Plekha3, Plekha4, Plekha5, Plekha7, Plekha8, Plekhf2,
Plekhg1, Plekhg2, Plekhg5, Plekhh1, Plekhm1, Plekhm3, Plekho1, Plekho2, Plgrkt, Plin3, Plk4, Plod2, Plpp4, Plpp6, Plppr2, Plppr3, Plrg1, Plxdc1, Plxdc2, Plxnb1, Pm20d2, Pmaip1, Pmel, Pml, Pmm2,
Pmp22, Pms1, Pms2, Pmvk, Pnisr, Pnkd, Pnma1, Pnn, Pno1, Pnoc, Pnpla2, Pnpla8, Pnpo, Pnpt1, Pnrc1, Pnrc2, Poc1a, Poc1b, Poc5, Podn, Podxl2, Pofut1, Pofut2, Pogk, Poglut2,
Poglut3, Pogz, Pold2, Pold3, Pold4, Poldip2, Poldip3, Pole4, Polg, Polh, Polk, Poll, Polm, Poln, Polr1b, Polr1c, Polr1d, Polr1e, Polr1f, Polr1h, Polr1has, Polr2a, Polr2b, Polr2e, Polr2f,
Polr2g, Polr2h, Polr2i, Polr2j, Polr2m, Polr3a, Polr3b, Polr3c, Polr3e, Polr3gl, Polr3h, Polr3k, Polrmt, Pom121, Pomgnt1, Pomk, Pomt1, Pomt2, Pon2, Pop1, Pop4, Pop5, Pop7, Popdc1, Popdc2,
Por, Pot1a, Pot1b, Pou2f1, Pou3f3, Ppa1, Ppa2, Ppan, Ppard, Ppargc1b, Ppat, Ppdpf, Ppfia1, Ppfia2, Ppfia3, Ppia, Ppib, Ppid, Ppie, Ppig, Ppih, Ppil1, Ppil3, Ppil4, Ppil6,
Ppip5k1, Ppl, Ppm1b, Ppm1d, Ppm1f, Ppm1g, Ppm1h, Ppm1j, Ppm1k, Ppm1m, Ppme1, Ppox, Ppp1cc, Ppp1r10, Ppp1r11, Ppp1r12a, Ppp1r12b, Ppp1r12c, Ppp1r13b, Ppp1r14b, Ppp1r15a, Ppp1r15b, Ppp1r16b, Ppp1r1a, Ppp1r1b,
Ppp1r21, Ppp1r26, Ppp1r35, Ppp1r3c, Ppp1r3d, Ppp1r7, Ppp1r8, Ppp1r9b, Ppp2r1a, Ppp2r3c, Ppp2r3d, Ppp2r5a, Ppp2r5b, Ppp2r5c, Ppp2r5d, Ppp3ca, Ppp3cb, Ppp3cc, Ppp4r2, Ppp4r3a, Ppp4r3b, Ppp4r4, Ppp5c, Ppp6c, Ppp6r1,
Ppp6r3, Pprc1, Ppt2, Ppwd1, Ppy, Pqbp1, Pradc1, Prag1, Pramel12, Prcc, Prcp, Prdm1, Prdm11, Prdm4, Prdm9, Prdx1, Prdx5, Prdx6, Preb, Prelid3a, Prelid3b, Prep, Prepl, Prex1, Prickle1,
Prickle2, Prim1, Prim2, Prkaa1, Prkab1, Prkab2, Prkaca, Prkacb, Prkag2, Prkar1b, Prkar2b, Prkce, Prkch, Prkcsh, Prkd2, Prkdc, Prkg1, Prkg2, Prkn, Prkrip1, Prmt2, Prmt3, Prmt5, Prorp, Proser1,
Proser3, Prpf18, Prpf3, Prpf31, Prpf38a, Prpf39, Prpf4, Prpf40a, Prpf40b, Prpf4b, Prpf6, Prpf8, Prps1l3, Prpsap1, Prr11, Prr13, Prr14, Prr14l, Prr16, Prr3, Prrc2b, Prrc2c, Prrg2, Prrt4, Prss36,
Prtn3, Prune1, Prxl2b, Psap, Psat1, Psd, Psd3, Psen1, Psenen, Pskh1, Psma1, Psma2, Psma4, Psma5, Psma6, Psma7, Psmb2, Psmb3, Psmb4, Psmb6, Psmb9, Psmc1, Psmc2, Psmc3, Psmc3ip,
Psmc4, Psmc5, Psmd1, Psmd11, Psmd12, Psmd13, Psmd2, Psmd3, Psmd5, Psmd6, Psmd7, Psmd8, Psmd9, Psme2, Psme3, Psme3ip1, Psmf1, Psmg1, Psmg2, Pspc1, Psrc1, Ptbp1, Ptbp2, Ptbp3, Ptcd1,
Ptcd2, Ptcd3, Ptch1, Ptdss2, Pten, Ptger4, Ptges3, Ptges3l, Ptgfrn, Ptgr3, Ptgs2, Ptma, Ptms, Ptov1, Ptp4a1, Ptpa, Ptpdc1, Ptpn1, Ptpn11, Ptpn12, Ptpn13, Ptpn14, Ptpn18, Ptpn2, Ptpn21,
Ptpn23, Ptpn4, Ptpn5, Ptpra, Ptprd, Ptprf, Ptprm, Ptprs, Ptprz1, Ptrh1, Ptrhd1, Pttg1, Pttg1ip, Puf60, Pum1, Pum2, Pum3, Purb, Purg, Pus1, Pus10, Pus7l, Pusl1, Pvalb, Pwwp2a,
Pwwp3a, Pwwp3b, Pxk, Pxmp4, Pxn, Pxylp1, Pygb, Pygl, Pygo1, Pygo2, Pym1, Pyroxd1, Qars1, Qdpr, Qki, Qpctl, Qrfpr, Qsox1, Qtman, Qtrt1, Qtrt2, R3hcc1, R3hdm1, R3hdm2, R3hdm4,
Rab10, Rab11a, Rab11b, Rab11fip1, Rab11fip2, Rab11fip3, Rab14, Rab19, Rab1a, Rab1b, Rab20, Rab21, Rab22a, Rab23, Rab26, Rab29, Rab2b, Rab30, Rab35, Rab39a, Rab3a, Rab3b, Rab3c, Rab3d, Rab3gap1,
Rab3gap2, Rab40b, Rab4b, Rab5b, Rab5c, Rab5if, Rab8a, Rab8b, Rabepk, Rabgap1l, Rabggta, Rabggtb, Rabif, Rabl2, Rabl6, Rac1, Rad1, Rad21, Rad50, Rad51, Rad51ap1, Rad51b, Rad51c, Rad51d, Rad52,
Rad9a, Rad9b, Rae1, Raf1, Rai14, Rala, Ralb, Ralbp1, Ralgapa1, Ralgapa2, Ralgps2, Raly, Ramac, Ramacl, Ran, Ranbp1, Ranbp10, Ranbp17, Ranbp2, Ranbp3, Ranbp6, Rangap1, Rap1gap, Rap1gap2, Rap1gds1,
Rap2a, Rapgef1, Rapgef6, Rara, Rarb, Rarg, Rars1, Rars2, Rasa2, Rasa4, Rasal1, Rasal2, Rasd2, Rasef, Rasgrf1, Rasgrp1, Rasgrp2, Rasl10b, Rasl11a, Rasl11b, Rasl2-9, Rassf1, Rassf3, Rassf7, Raver1,
Raver2, Rb1, Rb1cc1, Rbak, Rbbp4, Rbbp5, Rbbp7, Rbbp8, Rbis, Rbks, Rbl2, Rbm10, Rbm12, Rbm14, Rbm15, Rbm18, Rbm19, Rbm22, Rbm25, Rbm33, Rbm34, Rbm38, Rbm39, Rbm4, Rbm41,
Rbm42, Rbm43, Rbm45, Rbm46, Rbm4b, Rbm6, Rbm8a, Rbms2, Rbms3, Rbmxl1, Rbpj, Rbpms2, Rbsn, Rcan3, Rcbtb1, Rcc1, Rcc1l, Rcc2, Rccd1, Rce1, Rcl1, Rcn1, Rcn2, Rcor1, Rcor2,
Rdh11, Rdh5, Rdm1, Rdx, Recql, Recql4, Recql5, Reep4, Reep6, Relb, Relch, Rell2, Reln, Relt, Reps1, Reps2, Rer1, Rest, Retreg2, Retsat, Rexo1, Rexo4, Rfc1, Rfesd, Rffl,
Rfk, Rft1, Rftn1, Rfwd3, Rfx1, Rfx2, Rfx3, Rfx5, Rfxank, Rgl2, Rgp1, Rgs1, Rgs17, Rgs3, Rgs6, Rgs9bp, Rhbdd1, Rhbdd2, Rhbdf1, Rhd, Rheb, Rhno1, Rhoa, Rhobtb3, Rhof,
Rhoh, Rhoq, Rhot1, Rhot2, Rhpn1, Rhpn2, Ric1, Ric3, Ric8a, Ric8b, Rictor, Rif1, Rilpl1, Riok1, Riok2, Riox2, Ripk1, Rita1, Rlf, Rmdn1, Rmdn2, Rmdn3, Rmi2, Rmnd1, Rmnd5a,
Rmnd5b, Rmp64, Rnaseh1, Rnaseh2a, Rnaseh2b, Rnd1, Rnd2, Rnf111, Rnf114, Rnf115, Rnf121, Rnf123, Rnf126, Rnf13, Rnf139, Rnf141, Rnf144b, Rnf145, Rnf146, Rnf157, Rnf166, Rnf167, Rnf168, Rnf170, Rnf181,
Rnf182, Rnf185, Rnf20, Rnf214, Rnf220, Rnf25, Rnf26, Rnf31, Rnf32, Rnf34, Rnf38, Rnf40, Rnf41, Rnf43, Rnf44, Rnf5, Rnf6, Rnf7, Rnf8, Rnft1, Rnft2, Rngtt, Rnmt, Rnpc3, Rnps1,
Ro60, Robo1, Robo2, Romo1, Rora, Rpa1, Rpa3, Rpap1, Rpap3, Rpe, Rpf1, Rpf2, Rph3a, Rpl10a, Rpl11, Rpl12, Rpl13, Rpl13a, Rpl14, Rpl17, Rpl18, Rpl18a, Rpl19, Rpl21, Rpl22,
Rpl22l1, Rpl24, Rpl26, Rpl27, Rpl28, Rpl29, Rpl3, Rpl34, Rpl35, Rpl35a, Rpl37a, Rpl38, Rpl4, Rpl41, Rpl7a, Rpl7l1, Rpl9, Rplp0, Rplp1, Rplp2, Rpn1, Rpn2, Rpp14, Rpp25l, Rpp30,
Rpp40, Rprd1a, Rprd1b, Rprd2, Rprml, Rps10, Rps11, Rps12, Rps13, Rps14, Rps15, Rps15a, Rps16, Rps18, Rps19, Rps19bp1, Rps2, Rps23, Rps25, Rps26, Rps27, Rps27a, Rps27l, Rps29, Rps3,
Rps5, Rps6ka2, Rps6ka3, Rps6ka5, Rps6ka6, Rps6kb1, Rps6kb2, Rps7, Rps8, Rps9, Rpusd3, Rraga, Rragb, Rras, Rrbp1, Rreb1, Rrm1, Rrn3, Rrp1, Rrp1b, Rrp7a, Rrp8, Rrp9, Rsbn1, Rsbn1l,
Rsf1, Rsl24d1, Rsph1, Rsph3b, Rsph4a, Rspry1, Rsrc1, Rsrc2, Rsu1, Rtca, Rtcb, Rtel1, Rtf1, Rtf2, Rtkn2, Rtn2, Rtn4, Rtn4ip1, Rtraf, Rttn, Rubcn, Rubcnl, Rufy1, Rufy3, Rufy4,
Runx2, Runx3, Rusc1, Rusc2, Rusf1, Ruvbl2, Rwdd1, Rwdd2a, Rwdd2b, Rxra, Rxrb, Rybp, Ryr2, Ryr3, S100pbp, Sac3d1, Sack1b, Sack1h, Sae1, Safb, Safb2, Samd1, Samd10, Samd14, Samd15,
Samd4, Samtor, Sanbr, Sap30, Sap30bp, Sap30l, Sar1a, Saraf, Sarm1, Sarnp, Sars1, Sart3, Sash1, Sass6, Satb1, Satb2, Sav1, Saxo2, Saxo6, Sbds, Sbk1, Sbno1, Sc5d, Scaf1, Scaf11,
Scaf4, Scaf8, Scai, Scamp2, Scamp3, Scamp4, Scamp5, Scand1, Scarb1, Sccpdh, Scfd1, Scfd2, Schip1, Sclt1, Scly, Scmh1, Scn8a, Scnm1, Scnn1g, Sco1, Scoc, Scp2, Scpep1, Scrib, Scrn1,
Scrt2, Sdad1, Sdc2, Sdc3, Sdccag8, Sde2, Sdf2l1, Sdhaf3, Sdhb, Sdhc, Sdk1, Sdk2, Sdr39u1, Sec11c, Sec14l1, Sec16a, Sec23a, Sec23ip, Sec24b, Sec24c, Sec24d, Sec31a, Sec61a1, Sec61g, Sec62,
Secisbp2, Seh1l, Sel1l, Selenof, Selenoh, Selenok, Selenon, Selenos, Selenot, Sem1, Sema3c, Sema3f, Sema4b, Sema4d, Sema5b, Sema6a, Sema6d, Senp1, Senp2, Senp3, Senp5, Senp7, Senp8, Sephs1, Sephs2,
Sepsecs, Septin1, Septin11, Septin3, Septin7, Septin9, Serac1, Serbp1, Serf2, Serinc2, Serinc3, Serp1, Serpinb6a, Serpini1, Sertad1, Sertad2, Sesn1, Sesn2, Sesn3, Sestd1, Setd1a, Setd3, Setd5, Setd7, Setdb2,
Sez6, Sf1, Sf3a2, Sf3a3, Sf3b1, Sf3b2, Sf3b3, Sf3b4, Sfi1, Sfmbt1, Sfpq, Sfrp1, Sfswap, Sft2d2, Sfxn2, Sfxn3, Sfxn4, Sfxn5, Sgf29, Sgk1, Sgk3, Sgms2, Sgo1, Sgpl1, Sgpp1,
Sgsh, Sgsm2, Sgta, Sgtb, Sh2b1, Sh2b3, Sh2d2a, Sh2d3c, Sh3bgrl2, Sh3bp2, Sh3bp4, Sh3bp5l, Sh3gl1, Sh3rf3, Sh3yl1, Shank2, Shank3, Shc1, Shcbp1l, Shd, Shfl, Shisa5, Shisa7, Shld1, Shld2,
Shmt1, Shmt2, Shoc2, Shox2, Shprh, Shroom3, Siah1a, Sidt1, Sidt2, Sigmar1, Sik1, Sik2, Sike1, Sim1, Sin3a, Sin3b, Sinhcaf, Sipa1l1, Sir2l1, Sirpa, Sirt1, Sirt2, Sirt3, Sirt6, Six5,
Ska2, Skic2, Skic3, Skic8, Skil, Slbp, Slc10a6, Slc10a7, Slc12a2, Slc12a9, Slc16a1, Slc16a13, Slc16a5, Slc16a6, Slc16a9, Slc19a3, Slc1a1, Slc22a15, Slc24a4, Slc25a1, Slc25a10, Slc25a11, Slc25a16, Slc25a19, Slc25a20,
Slc25a23, Slc25a27, Slc25a3, Slc25a32, Slc25a35, Slc25a36, Slc25a38, Slc25a39, Slc25a40, Slc25a44, Slc25a48, Slc25a51, Slc26a11, Slc26a2, Slc26a6, Slc28a3, Slc2a1, Slc2a12, Slc30a6, Slc31a1, Slc33a1, Slc33a2, Slc35a4, Slc35a5, Slc35b1,
Slc35b4, Slc35e1, Slc35e2, Slc35e3, Slc35f3, Slc35h1, Slc37a3, Slc38a12, Slc38a6, Slc38a8, Slc38a9, Slc39a10, Slc39a3, Slc39a6, Slc39a7, Slc39a8, Slc3a2, Slc40a1, Slc41a2, Slc43a1, Slc43a2, Slc44a1, Slc45a4, Slc46a1, Slc49a4,
Slc4a2, Slc4a4, Slc52a2, Slc60a2b, Slc68a2, Slc6a11, Slc6a17, Slc6a4, Slc6a8, Slc6a9, Slc72a1, Slc7a1, Slc7a11, Slc9a1, Slc9a2, Slc9a5, Slc9a8, Slco3a1, Slco5a1, Slirp, Slit1, Slit2, Slitrk1, Slitrk2, Slmap,
Slpi, Sltm, Slu7, Slx1b, Slx4ip, Slx9, Smad2, Smad3, Smad5, Smad7, Smagp, Smap1, Smarca5, Smarcad1, Smarcc2, Smarcd1, Smarcd2, Smarcd3, Smarce1, Smc1a, Smc1b, Smc2, Smc4, Smc6, Smchd1,
Smcr8, Smdt1, Smg1, Smg5, Smg8, Smg9, Smim10l1, Smim11, Smim12, Smim13, Smim17, Smim19, Smim7, Smim8, Smn1, Smndc1, Smox, Smpd1, Smpd2, Smpd3, Smpd4, Smu1, Smurf1, Smurf2, Smyd2,
Smyd3, Smyd4, Snai2, Snap23, Snap29, Snap47, Snapc1, Snapc2, Snapc5, Snapin, Sncaip, Snd1, Snf8, Snhg16, Snip1, Snrk, Snrnp200, Snrnp25, Snrnp27, Snrnp35, Snrnp40, Snrnp48, Snrnp70, Snrpa, Snrpa1,
Snrpc, Snrpd1, Snrpd2, Snrpd3, Snrpe, Snrpg, Snta1, Sntg1, Snupn, Snx1, Snx10, Snx11, Snx13, Snx17, Snx19, Snx21, Snx24, Snx25, Snx29, Snx3, Snx32, Snx33, Snx4, Snx5, Snx6,
Snx7, Snx9, Soat1, Socs2, Socs3, Socs5, Socs6, Socs7, Sod1, Son, Sorcs1, Sorcs2, Sord, Sorl1, Sort1, Sos1, Sos2, Sowahc, Sowahd, Sox11, Sox4, Sox5, Sox9, Sp2, Sp4,
Sp7, Spaca9, Spag4, Spag5, Spag9, Spata1, Spata13, Spata17, Spata2, Spata24, Spata31e2, Spata6, Spata6l, Spata7, Spats1, Spats2, Spats2l, Spc24, Spcs1, Spcs2, Spdl1, Spdye4b, Specc1, Specc1l, Spef1,
Spg11, Spg7, Sphk2, Spice1, Spink10, Spink2, Spint2, Spire2, Spmap2l, Spmip7, Spns1, Spock1, Spon1, Spop, Spout1, Sppl2a, Spred1, Spred2, Spred3, Spring1, Sprtn, Spry2, Spryd4, Spryd7, Spsb3,
Sptan1, Sptb, Sptbn4, Sptlc1, Sptssb, Spty2d1, Sqle, Sra1, Src, Srcap, Srcin1, Srd5a3, Srebf1, Srebf2, Srek1ip1, Srf, Srgap2, Srgap3, Sri, Srm, Srp19, Srp72, Srpk2, Srpra, Srprb,
Srr, Srrd, Srrm1, Srrm2, Srrm4, Srrt, Srsf1, Srsf10, Srsf11, Srsf2, Srsf3, Srsf4, Srsf5, Srsf6, Srsf7, Srsf9, Srxn1, Ss18, Ss18l1, Ss18l2, Ssb, Ssbp1, Ssbp3, Ssbp4, Ssc5d,
Ssmem1, Ssna1, Ssr1, Ssrp1, Ssu72, St13, St3gal2, St3gal4, St3gal6, St6gal1, St6gal2, St6galnac3, St6galnac4, St6galnac6, St7l, St8sia4, St8sia6, Stag2, Stam, Stambpl1, Stard10, Stard4, Stard6, Stard7, Stat3,
Stau1, Stc2, Stil, Stim1, Stim2, Stip1, Stk10, Stk11, Stk11ip, Stk17b, Stk25, Stk3, Stk32c, Stk36, Stk38, Stk38l, Stk39, Stk4, Stk40, Stkld1, Stox1, Stpg1, Stradb, Strap, Strbp,
Strip2, Strn3, Stt3a, Stt3b, Stx11, Stx12, Stx16, Stx18, Stx1b, Stx2, Stx3, Stx4a, Stx5a, Stx7, Stxbp1, Stxbp2, Stxbp3, Stxbp5l, Stxbp6, Styk1, Styxl1, Sucla2, Suco, Sugct, Sugp1,
Sugt1, Sulf2, Sult2b1, Sumf2, Sumo2, Sun1, Suox, Supt16, Supt20, Supt3, Supt4a, Supt5, Supt6, Supv3l1, Surf4, Surf6, Susd6, Suv39h1, Suv39h2, Suz12, Sv2b, Svil, Svip, Swap70, Swi5,
Swsap1, Swt1, Syce2, Syde2, Syf2, Syk, Sympk, Syncrip, Syndig1l, Syne2, Syngr2, Synj2, Synpo, Synrg, Sypl1, Sypl2, Sys1, Syt1, Syt10, Syt12, Syt2, Syt3, Syt7, Syvn1, Szrd1,
Tac1, Tacc3, Taco1, Tada2b, Tada3, Taf11, Taf13, Taf1a, Taf3, Taf4b, Taf5, Taf5l, Taf6, Taf6l, Taf7, Tafa2, Tafa4, Tank, Taok1, Taok2, Taok3, Tap1, Tapbp, Tarbp1, Tarbp2,
Tardbp, Tars1, Tasp1, Tatdn3, Tax1bp3, Taz, Tbc1d1, Tbc1d10b, Tbc1d14, Tbc1d15, Tbc1d16, Tbc1d2, Tbc1d20, Tbc1d22a, Tbc1d23, Tbc1d2b, Tbc1d31, Tbc1d4, Tbc1d8, Tbc1d8b, Tbcb, Tbcc, Tbccd1, Tbcd, Tbce,
Tbk1, Tbkbp1, Tbl1xr1, Tbl2, Tbl3, Tbp, Tbrg1, Tbrg4, Tbx2, Tbx6, Tbxas1, Tcaim, Tcam1, Tcea1, Tcea2, Tcf12, Tcf19, Tcf24, Tcf25, Tcf3, Tcf4, Tcf7, Tcf7l2, Tcfl5, Tchp,
Tcof1, Tcp11l1, Tcta, Tctn1, Tdp2, Tdrd3, Tdrd5, Tdrkh, Tead2, Tecpr1, Tecpr2, Tecr, Tedc1, Teddm2, Tef, Tefm, Tekt1, Ten1, Tenm3, Tent2, Tent4a, Tent4b, Tent5a, Tent5c, Tepsin,
Terf2, Terf2ip, Tes, Tesc, Tesk2, Tesmin, Tespa1, Tet2, Tet3, Tex10, Tex14, Tex15, Tex2, Tex261, Tex264, Tex30, Tex9, Tfam, Tfap4, Tfb1m, Tfb2m, Tfcp2, Tfeb, Tfg, Tfip11,
Tfpt, Tfrc, Tgds, Tgfb1, Tgfb1i1, Tgfb2, Tgfb3, Tgfbrap1, Tgif1, Tgif2, Tha1, Thada, Thap1, Thap12, Thap2, Thap4, Thap7, Thbs3, Thg1l, Thnsl1, Thoc1, Thoc2l, Thoc7, Thrap3, Thumpd1,
Thumpd2, Thumpd3, Thy1, Thyn1, Tia1, Tial1, Ticam1, Tifa, Tigar, Tigd2, Tigit, Timcc, Timeless, Timm10, Timm10b, Timm13, Timm17a, Timm17b, Timm21, Timm22, Timm29, Timm50, Timm8a1, Timm9, Tinagl1,
Tinf2, Tipin, Tiprl, Tjap1, Tjp1, Tjp2, Tk1, Tkt, Tlcd1, Tlcd2, Tle1, Tle3, Tle4, Tle5, Tlk1, Tlk2, Tll1, Tln1, Tlr1, Tm9sf1, Tm9sf2, Tm9sf3, Tm9sf4, Tma16, Tma7,
Tmcc1, Tmcc2, Tmco1, Tmco6, Tmed2, Tmed3, Tmed5, Tmed7, Tmeff1, Tmem101, Tmem106b, Tmem106c, Tmem107, Tmem108, Tmem11, Tmem116, Tmem120a, Tmem121b, Tmem123, Tmem126a, Tmem126b, Tmem127, Tmem129, Tmem130, Tmem131l,
Tmem132a, Tmem132e, Tmem135, Tmem138, Tmem144, Tmem145, Tmem147, Tmem151a, Tmem160, Tmem161a, Tmem164, Tmem165, Tmem167, Tmem167b, Tmem168, Tmem170, Tmem170b, Tmem175, Tmem177, Tmem179b, Tmem18, Tmem183a, Tmem184b, Tmem184c, Tmem186,
Tmem191, Tmem198, Tmem198b, Tmem200c, Tmem203, Tmem208, Tmem209, Tmem214, Tmem218, Tmem219, Tmem229b, Tmem234, Tmem242, Tmem243, Tmem267, Tmem268, Tmem38a, Tmem38b, Tmem39a, Tmem41a, Tmem41b, Tmem42, Tmem43, Tmem44, Tmem53,
Tmem59l, Tmem60, Tmem63a, Tmem65, Tmem74, Tmem79, Tmem87a, Tmem87b, Tmem94, Tmf1, Tmpo, Tmppe, Tmsb10, Tmsb4x, Tmtc1, Tmtc3, Tmtc4, Tmub2, Tmx1, Tmx2, Tmx3, Tnf, Tnfaip1, Tnfaip3, Tnfaip6,
Tnfaip8, Tnfaip8l1, Tnfaip8l2, Tnfaip8l3, Tnfrsf12a, Tnfrsf9, Tnik, Tnip2, Tnk2, Tnks, Tnks2, Tnnt1, Tnpo1, Tnpo3, Tnrc18, Tnrc6a, Tnrc6b, Tns1, Tob1, Tob2, Toe1, Togaram1, Tom1l2, Tomm20, Tomm22,
Tomm34, Tomm40, Tomm6, Tomm7, Tomm70a, Tomt, Top1, Top1mt, Top2a, Top2b, Top3a, Top3b, Top6bl, Topbp1, Topors, Tor1a, Tor1aip1, Tor1aip2, Tor2a, Tox, Tox4, Tp63, Tpbg, Tpcn1, Tpd52,
Tpd52l2, Tpgs2, Tph1, Tpk1, Tpm3, Tpp2, Tpr, Tpra1, Tprg1l, Tprkb, Tprn, Tpst1, Tpt1, Tra2a, Trabd2b, Tradd, Traf1, Traf2, Traf3, Traf4, Traf5, Traf7, Trak2, Tram1, Trap1,
Trappc2b, Trappc3, Trappc4, Trappc6a, Trbj2-1, Trbj2-2, Trbj2-3, Trbj2-4, Trbj2-5, Trbv1, Trdmt1, Trhde, Triap1, Trib1, Trib2, Trim11, Trim13, Trim17, Trim2, Trim23, Trim24, Trim27, Trim28, Trim34a, Trim36,
Trim37, Trim44, Trim45, Trim59, Trim62, Trim65, Trim67, Trim68, Trip11, Trip12, Trir, Trit1, Trmo, Trmt1, Trmt10a, Trmt10c, Trmt112, Trmt13, Trmt1l, Trmt2a, Trmt5, Trmt6, Trmu, Trnau1ap, Trnp1,
Trnt1, Troap, Trp53, Trp53bp2, Trp53i13, Trp53inp1, Trp53rka, Trp53rkb, Trpa1, Trpc3, Trpc4, Trpm3, Trpm7, Trpm8, Trps1, Trrap, Trub2, Tsacc, Tsc2, Tsc22d1, Tsc22d2, Tsc22d4, Tsen15, Tsen2, Tsen34,
Tsen54, Tsfm, Tsg101, Tsga10, Tshr, Tshz1, Tshz3, Tsku, Tsn, Tsnax, Tsnaxip1, Tspan12, Tspan17, Tspan2, Tspan31, Tspan33, Tspan5, Tspan9, Tspyl1, Tsr1, Tssk6, Tstd2, Ttbk2, Ttc1, Ttc13,
Ttc14, Ttc16, Ttc17, Ttc19, Ttc27, Ttc28, Ttc39d, Ttc4, Ttc41, Ttc5, Ttc8, Ttc9c, Ttf1, Ttf2, Tti1, Tti2, Ttk, Ttl, Ttll1, Ttll11, Ttll13, Ttll5, Ttll9, Ttyh3, Tuba1a,
Tubb2a, Tubb3, Tubb4b, Tubb5, Tubd1, Tube1, Tubgcp3, Tubgcp4, Tufm, Tulp3, Tulp4, Tusc1, Tut1, Tut4, Tut7, Twf1, Twf2, Twist1, Txlng, Txn1, Txn2, Txndc11, Txndc12, Txndc16, Txndc17,
Txndc9, Txnip, Txnl1, Txnl4b, Tyms, Tyro3, Tysnd1, Tyw1, Tyw2, Tyw3, Tzmp1, U2af1l4, U2af2, Uap1, Uap1l1, Uba52, Uba6, Ubac1, Ubac2, Ubald1, Ubald2, Ubap1, Ubap2, Ubap2l, Ube2b,
Ube2c, Ube2d2a, Ube2d3, Ube2e2, Ube2e3, Ube2f, Ube2g1, Ube2j1, Ube2l3, Ube2n, Ube2o, Ube2q1, Ube2ql1, Ube2r2, Ube2t, Ube2v1, Ube2w, Ube3a, Ube3b, Ube3d, Ube4a, Ube4b, Ubfd1, Ubl3, Ubl5,
Ubl7, Ublcp1, Ubn1, Ubn2, Ubox5, Ubp1, Ubqln1, Ubqln4, Ubr2, Ubr3, Ubr4, Ubr5, Ubr7, Ubtd1, Ubxn1, Ubxn11, Ubxn2a, Ubxn2b, Ubxn4, Ubxn6, Uchl1, Uchl5, Uck1, Uevld, Ufd1,
Ufl1, Ufm1, Ufsp2, Uggt1, Uggt2, Ugt8a, Uhrf1, Ulk1, Ulk2, Ulk4, Umad1, Unc119b, Unc13a, Unc45a, Unc79, Unc80, Ung, Unk, Unkl, Upf2, Upf3b, Uprt, Uqcc3, Uqcc4, Uqcc5,
Uqcr10, Uqcrb, Uqcrc1, Uqcrc2, Uqcrh, Urb2, Urgcp, Urm1, Urod, Uros, Usb1, Use1, Usf2, Usf3, Ush1g, Ushbp1, Uso1, Usp1, Usp12, Usp14, Usp16, Usp2, Usp20, Usp21, Usp22,
Usp24, Usp25, Usp3, Usp32, Usp34, Usp35, Usp36, Usp37, Usp38, Usp39, Usp4, Usp42, Usp43, Usp46, Usp47, Usp48, Usp49, Usp5, Usp53, Usp6nl, Usp9x, Uspl1, Utp15, Utp18, Utp20,
Utp25, Utp3, Utp4, Utp6, Uvrag, Uvssa, Uxs1, Vamp1, Vangl1, Vangl2, Vapa, Vars1, Vash1, Vat1, Vat1l, Vav3, Vcan, Vcf1, Vcl, Vcp, Vcpip1, Vdac1, Vdac2, Vegfa, Vezt,
Vgf, Vgll3, Vgll4, Vhl, Vim, Vipas39, Vipr1, Virma, Vkorc1, Vma12, Vmac, Vmn1r4, Vps13a, Vps13b, Vps13c, Vps13d, Vps18, Vps26a, Vps26b, Vps28, Vps29, Vps33a, Vps35, Vps35l, Vps37b,
Vps37d, Vps39, Vps45, Vps4b, Vps50, Vps51, Vps52, Vps72, Vps8, Vps9d1, Vrk1, Vrk3, Vsir, Vstm2l, Vstm4, Vta1, Vti1a, Vwa3b, Vwc2, Wac, Wapl, Wars1, Wasf1, Wasf2, Washc2,
Washc3, Washc4, Washc5, Wbp1, Wbp11, Wbp1l, Wbp2, Wdfy1, Wdfy2, Wdfy3, Wdhd1, Wdpcp, Wdr1, Wdr12, Wdr18, Wdr19, Wdr25, Wdr31, Wdr33, Wdr35, Wdr36, Wdr38, Wdr4, Wdr43, Wdr44,
Wdr45b, Wdr46, Wdr53, Wdr54, Wdr55, Wdr59, Wdr5b, Wdr6, Wdr62, Wdr7, Wdr73, Wdr74, Wdr75, Wdr76, Wdr77, Wdr82, Wdr83, Wdr83os, Wdr89, Wdr90, Wdr91, Wdr93, Wdsub1, Wdtc1, Wee1,
Wfdc3, Whamm, Whr1, Whrn, Wif1, Wipf1, Wipi1, Wipi2, Wiz, Wls, Wnk1, Wnt11, Wnt7a, Wnt7b, Wnt9b, Wrap53, Wrn, Wrnip1, Wscd1, Wscd2, Wwc1, Wwc2, Wwox, Wwp2, Wwtr1,
Xab2, Xbp1, Xkr6, Xndc1, Xntrpc, Xpc, Xpnpep3, Xpo1, Xpo4, Xpo5, Xpo6, Xpot, Xrcc1, Xrcc2, Xrcc3, Xrcc4, Xrcc5, Xrcc6, Xrn1, Xrn2, Xrra1, Xtbd1, Xxylt1, Xylt2, Yae1d1,
Yap1, Yars1, Yars2, Ybx1, Ybx2, Yeats2, Yes1, Yif1a, Yif1b, Yipf1, Yipf2, Yipf3, Yipf5, Yipf6, Yipf7, Ykt6, Yme1l1, Yod1, Ypel1, Ypel3, Ypel5, Ythdf1, Ythdf2, Ythdf3, Ywhag,
Yy1, Zbed3, Zbed6, Zbtb1, Zbtb10, Zbtb11, Zbtb12, Zbtb17, Zbtb18, Zbtb2, Zbtb21, Zbtb22, Zbtb24, Zbtb25, Zbtb34, Zbtb35, Zbtb37, Zbtb44, Zbtb46, Zbtb47, Zbtb48, Zbtb5, Zbtb7a, Zbtb8os, Zbtb9,
Zc2hc1a, Zc2hc1c, Zc3h10, Zc3h11a, Zc3h13, Zc3h14, Zc3h15, Zc3h18, Zc3h3, Zc3h6, Zc3h7a, Zc3hav1, Zc3hc1, Zcchc17, Zcchc18, Zcchc2, Zcchc24, Zcchc3, Zcchc4, Zcchc7, Zcchc8, Zcchc9, Zcrb1, Zcwpw1, Zdhhc12,
Zdhhc13, Zdhhc16, Zdhhc18, Zdhhc2, Zdhhc20, Zdhhc23, Zdhhc24, Zdhhc3, Zdhhc4, Zdhhc5, Zdhhc6, Zdhhc8, Zeb1, Zeb2, Zfand2a, Zfand2b, Zfand3, Zfand4, Zfand6, Zfat, Zfc3h1, Zfp1003, Zfp1006, Zfp101, Zfp106,
Zfp110, Zfp112, Zfp119b, Zfp120, Zfp128, Zfp13, Zfp142, Zfp143, Zfp146, Zfp148, Zfp169, Zfp180, Zfp184, Zfp2, Zfp207, Zfp212, Zfp213, Zfp217, Zfp229, Zfp236, Zfp248, Zfp251, Zfp260, Zfp263, Zfp266,
Zfp267, Zfp273, Zfp276, Zfp277, Zfp28, Zfp286, Zfp292, Zfp3, Zfp300, Zfp318, Zfp319, Zfp322a, Zfp335, Zfp346, Zfp35, Zfp354b, Zfp362, Zfp367, Zfp369, Zfp36l1, Zfp382, Zfp383, Zfp384, Zfp385b, Zfp386,
Zfp395, Zfp40, Zfp407, Zfp410, Zfp426, Zfp429, Zfp438, Zfp442, Zfp444, Zfp446, Zfp454, Zfp457, Zfp458, Zfp459, Zfp46, Zfp467, Zfp472, Zfp473, Zfp493, Zfp51, Zfp511, Zfp512, Zfp512b, Zfp513, Zfp516,
Zfp518a, Zfp518b, Zfp524, Zfp526, Zfp536, Zfp54, Zfp558, Zfp566, Zfp568, Zfp57, Zfp574, Zfp579, Zfp58, Zfp583, Zfp593, Zfp595, Zfp597, Zfp607b, Zfp609, Zfp617, Zfp618, Zfp619, Zfp62, Zfp622, Zfp623,
Zfp628, Zfp637, Zfp638, Zfp639, Zfp646, Zfp65, Zfp652, Zfp653, Zfp655, Zfp658, Zfp661, Zfp664, Zfp668, Zfp672, Zfp687, Zfp688, Zfp689, Zfp691, Zfp692, Zfp696, Zfp697, Zfp703, Zfp707, Zfp708, Zfp710,
Zfp712, Zfp719, Zfp729a, Zfp729b, Zfp74, Zfp740, Zfp746, Zfp747, Zfp747l1, Zfp759, Zfp763, Zfp764, Zfp771, Zfp777, Zfp784, Zfp788, Zfp790, Zfp791, Zfp800, Zfp804b, Zfp809, Zfp81, Zfp810, Zfp811, Zfp821,
Zfp827, Zfp830, Zfp839, Zfp84, Zfp846, Zfp85, Zfp850, Zfp865, Zfp871, Zfp874a, Zfp879, Zfp90, Zfp91, Zfp93, Zfp933, Zfp935, Zfp937, Zfp94, Zfp943, Zfp946, Zfp947, Zfp948, Zfp949, Zfp950, Zfp952,
Zfp954, Zfp971, Zfp995, Zfpl1, Zfpm1, Zfpm2, Zfr, Zfr2, Zfyve1, Zfyve19, Zfyve21, Zfyve26, Zfyve27, Zfyve28, Zgrf1, Zhx1, Zhx2, Zhx3, Zkscan14, Zkscan16, Zkscan5, Zkscan6, Zkscan8, Zmat2, Zmat3,
Zmiz1, Zmiz2, Zmpste24, Zmym1, Zmym2, Zmym4, Zmym6, Zmynd11, Zmynd19, Zmynd8, Znhit2, Znhit6, Znrd2, Znrf2, Znrf3, Zpr1, Zranb1, Zranb3, Zrsr2, Zscan12, Zscan20, Zscan21, Zscan22, Zscan26, Zscan29,
Zswim3, Zswim4, Zswim5, Zswim6, Zswim7, Zswim8, Zup1, Zw10, Zwilch, Zxdc, Zyx, Zzef1, Zzz3

Transcription factor: Cat (catalase)
